Organism: Homo sapiens
Source: Harmonizome dataset GO Biological Process Annotations 2023
Set type: biological process
Association: gene-biological process associations from curated gene annotations
Measurement: association by literature curation

Genes (10):
- WNT4 (Wnt family member 4)
- NR0B1 (nuclear receptor subfamily 0 group B member 1)
- WNT11 (Wnt family member 11)
- WT1 (WT1 transcription factor)
- INSM1 (INSM transcriptional repressor 1)
- NF1 (neurofibromin 1)
- STRA6 (signaling receptor and transporter of retinol STRA6)
- SALL1 (spalt like transcription factor 1)
- MDK (midkine)
- DKK3 (dickkopf Wnt signaling pathway inhibitor 3)

Gene set: adrenal gland development
The process whose specific outcome is the progression of the adrenal gland over time, from its formation to the mature structure. This gland can either be a discrete structure located bilaterally above each kidney, or a cluster of cells in the head kidney that perform the functions of the adrenal gland. In either case, this organ consists of two cells types, aminergic chromaffin cells and steroidogenic cortical cells. (Gene Ontology, GO_0030325)
Link: http://amigo.geneontology.org/amigo/term/GO_0030325
